# HYPERTRIGLYCERIDEMIA 2

Organism: Rattus norvegicus
Source: Rat Genome Database disease ontology annotations
Evidence codes: ISO sequence orthology

This is a disease is characterized by moderately to severely elevated plasma triglyceride levels, increased total cholesterol levels, and low levels of high density lipoprotein (HDL) cholesterol.

Genes annotated directly (1):
- Creb3l3 (cAMP responsive element binding protein 3-like 3): ISO from OMIM; ISO from ClinVar PMID:21666694

Identifier: DOID:9003618
Synonyms: CREB3L3-related condition; hypertriglyceridemia-2; HYTG2
Parent terms: is a Hypertriglyceridemia
